# renal hypomagnesemia 7, with or without dilated cardiomyopathy

Organism: Xenopus tropicalis
Source: Alliance of Genome Resources disease annotations
Evidence codes: IEA electronic annotation

A hypomagnesemia characterized by renal salt wasting resulting in hypomagnesemia with secondary effects such as hypokalemia or hypocalcemia that has material basis in heterozygous mutation in the RRAGD gene on chromosome 6q15.

Associated genes (1):
- rragd (Ras related GTP binding D): implicated via orthology, IEA based on RRAGD (Hsa)

Identifier: DOID:0060972
Synonyms: HOMG7; RRAGD-RELATED CONDITION
Parent terms: is a autosomal dominant disease; is a primary hypomagnesemia; is a renal tubular transport disease
